# ZFP41 (ZFP41 zinc finger protein)

Organism: Homo sapiens
Source: ChEA3 tissue library, osteoblast
Content: genes co-expressed with the factor in samples of this tissue

Co-expressed genes (300):
TBKBP1, LDB1, TRANK1, C1RL, C1S, MTHFR, OBSL1, NUMA1, NISCH, MAP3K12, ZSWIM8, FBXO31, LY75-CD302, GRAMD4, TMEM79, PTK2B, ENGASE, SLC26A11, C1R, FRAS1, COL16A1, JMJD7-PLA2G4B, POR, PLXNB1, CAPN3,
SLC10A6, STK36, PISD, CLU, YPEL4, CBX7, RAB3D, CRAMP1, FBLN2, CYP7B1, DGCR2, HSD17B1P1, EEPD1, TMEM140, SYNGAP1, CBX6, GGT7, ARAP1, ADAM33, CRTC1, GDPD5, SLC35E2B, AKT2, ZFP36L1, SLC26A6,
CYP27A1, SCAP, RP11-958N24.1, PRR5, TNFAIP2, PRIMA1, SLC16A5, PIK3R1, AP5B1, KHNYN, ADGRD1, EPHB6, ZNF519P3, SLC7A7, PLEKHA6, PLA2G6, MLLT6, NYNRIN, PGS1, PRPF40B, ANTXR1, STOM, OSR2, SLC40A1, APOD,
GIGYF1, ALDH1A1, GFOD3P, ZFP36, STAT3, MAU2, AC114755.3, CSF1, RP11-78F17.3, ATXN7L2, MTMR9LP, CNOT12, C10orf105, ITPKB, KCNIP2, CH17-472G23.4, LRRC14, CYP19A1, TSPOAP1, MST1, GLDN, CEMIP, PEX6, GPRC5B, ADH1B,
TWIST2, MASP1, TECPR2, ZNF775, ZC3H7B, ADGRA2, TDRD10, RP11-106M3.2, GPR153, SIM1, ITPKC, SBNO2, FNDC3A, SLC2A10, RIPOR3, NFATC4, SPIDR, TMEM94, ADM, C3, SIX5, C19orf44, SIN3B, SLC38A4, BRINP2,
RASL11A, CUL9, SOD3, FOXF1, DPT, TNRC18, CFB, STAT5A, SERINC2, FBLN1, BHLHE22, BMP4, ADH1A, CFAP126, CP, TTC7A, MEGF8, WDR6, GJD3, MBL1P, EDNRB, STAT2, SOCS1, SYPL2, C4A,
VPS39, CLDN23, PNPLA7, USP19, ANO4, CRABP1, RP5-1022E24.6, COL27A1, RANBP10, FAM193B, F10, IRS2, CBLN3, AVIL, PGM5, CLUHP3, BOC, TCIM, ACBD4, ERMP1, CEBPD, POM121L9P, LPIN3, D2HGDH, TMEM25,
TTTY25P, MTSS2, ADCY3, IFT140, PDZK1IP1, EVC, OR13C2, VILL, SMPDL3A, LRRC75B, TSC2, EDA2R, GAA, STAT6, GTF2IRD1, CICP14, RP11-44N12.4, ADHFE1, SOD2, IRAK3, DNMT3A, PI4KA, CD1D, CEBPB, CCDC102A,
TOP3B, ACVRL1, LGALS9, METTL25B, STAT5B, PLXNB2, SELENBP1, CHKB-CPT1B, MTATP6P13, PRRC2B, REPIN1, RECK, PTK7, CDAN1, SHOX2, BAZ2A, RASL12, PTPRU, BTN3A1, HSD11B1, CHRDL1, RPL32P3, SAA2-SAA4, BMF, ARHGEF25,
MEIS1, PLIN4, CLDN7, NATD1, CLUHP1, CTD-2230M5.3, DEFB129, KRTAP13-6P, MED15P4, NDUFA5P8, RP11-715L17.1, RPL7AP12, TIMM17BP1, TRIM51DP, REXO1L2P, GGTLC2, ISL2, PBXIP1, CREBBP, UBA7, TMT1A, TGFBR3, KANK1, EIF4A2P3, CYBC1,
CNNM3, SLC9A9, OR7E4P, FAM20C, FOXF2, HCG4P7, MIA-RAB4B, HLA-H, TLE1, OLFM4, SALL1, TNS2, RGCC, EPHX2, CYP24A1, HDAC7, DENND2B, ERBB2, ECE1, RAB11FIP3, WASHC2A, SNCAIP, CTDSP2, JAK3, TMEM129,
OSR1, LMTK3, SECTM1, CPT1B, STEAP2, SLC39A8, CPSF1, APCDD1, IRF2BPL, KRABD3, LZTS2, SERPING1, ZNF516, SLC12A7, GRN, ZBTB4, TMEM63A, PRICKLE3, THRA, ZNF517, STAG3, OR10Q1, TNFSF13B, SLC12A9, MOB3C
